# Tonsil-L2-TCRVδ+ Gd T

Organism: Homo sapiens
Source: Enrichr library Azimuth 2023
Set type: marker genes of a cell type
Resource: https://azimuth.hubmapconsortium.org/

Genes (9):
XCL2, ITGA1, GNLY, GPR171, FCRL6, XCL1, CD244, DYSF, CD8A
